Transcription factor: TGIF1 (TGFB induced factor homeobox 1)
Species: Homo sapiens
Database: ChEA3 tissue library, endocrine glands
Content: genes co-expressed with the factor in samples of this tissue

Co-expressed genes (299):
PHLDA1, MRC2, FN1, VMP1, ZNF217, LMO4, SLC4A7, BMS1P10, SOCS6, NRIP1, ODAD2, MICAL2, RP11-100E13.3, RUNX2, QSOX1, SLC35F2, MYO1E, FKBP10, ITGA3, SMAD3, NFKBIZ, LA16C-60H5.7, PPP1R18, CDCP1, SPOCK1,
TPBG, LITAF, SP1, COPB1, IER5L, RPL37, ANGPTL2, EDIL3, RGMB, ARHGEF2, CNTNAP1, FGF2, RAI14, IPO7, RPS25, C15orf62, LHFPL2, ANKRD28, NETO1, RUNX1, RPL27, CSNK1E, EIF2A, RPLP0, KRT79,
TMCC3, DUSP5, ADGRL4, ACTBL2, SEMA3C, MID1IP1, IER3, DUSP4, THEMIS2, DNMT3B, HMGA1, VENTXP3, CDC25B, PDE1C, GLI3, TRIM37, RPL4, WDFY1, INHBA, RPL12, C5orf15, ATP2B1, AK5, KCNK1, PURB,
RPS20P15, TRAM2, TWF1, GFPT2, TGFBR1, PPP4R3C, MAPK6P3, AJAP1, CD274, SOX4, RARG, LPXN, CTC-435M10.3, CLIC4, TNC, BNIP3P4, RPS2, NT5E, COL7A1, UBA6, RP11-114F3.5, AL589743.1, FEM1AP2, NXF2B, RP11-460N11.2,
PGM3, AFG2B, SLC15A4, RP11-59K5.1, CCNH, OPN3, DVL1, SDC4, GDF15, CRLF1, PLOD2, ARSI, GSDME, RP11-475E11.2, KDELR2, XPOT, WNT5A, ITPRID2, EGFR, CTC-471F3.5, FBXO32, TOX2, UGT1A10, FTSJ1, HOXB9,
RPS6, DOK5, HMGA1P1, BMS1P22, RP11-170N16.2, PLAUR, RP1-21O18.3, CTAG2, AC008522.1, AGRN, AC093616.4, IL24, COL12A1, TMEM59L, RP11-460B17.1, PDCD1LG2, RPS17, BASP1, BTAF1, KLF7, UHRF2, SYS1, NFYAP1, SPOCD1, RP11-496I2.5,
CPSF1P1, AMIGO2, ARSJ, MAPK6, THBD, CNIH3, RPL26, PMPCAP1, DNAJC25-GNG10, E2F7, TRIB3, ABHD17C, UBTD2, NUP98, LOX, EPHA2, NID2, IL13RA1, KDELR3, ANKRD20A7P, OR51B4, HNRNPA1P49, SPATA31C2, PHLDB2, SLPI,
GLIPR1, ARHGAP29, OR51B2, RARS1, DKK3, GAPDH, ZBTB33, SLC1A5, AC005336.4, MAK16, SPANXA1, SPANXA2, RP11-556O9.4, F3, NAA11, RTTN, ITCH, CXCL8, VAMP3, IGHV1OR15-6, POPDC3, PTP4A2, RPL41P2, OSBPL8, LRRC40,
TIMP2, RP11-330C7.3, ITGA5, RSL24D1, HBEGF, ELL2, CLDND1, RNF175, DPY19L1, NCOA3, MAD2L2, ZMYM1, ULBP2, CCDC14, TRIO, SLC6A15, PLCG1, MKX, GOLGA2P7, AC009133.23, MAGEB2, OR51I1, RPS24, APCDD1L, TENT5A,
NSA2, AGPAT4, STK38, CYP4F11, CXCL6, SIPA1L2, SLC17A9, SPIN3, ZNF281, CDH13, CNOT6LP1, UBE2E1, RPS20, RPL39, CSGALNACT2, BACH1, RCC2, ADAM10, RP11-166B14.1, SLFN5, PRKAG1, IMPDH2, AHNAK2, LTA4H, TENT4A,
CSNK2A1, ZNF146, RPL30, STC2, MYOCD, PSMD4P1, TXLNA, DESI2, LRRC41, PMEPA1, TSPAN4, SNX9, CNBD1, THSD4, CTD-2010I16.1, UBA2, LVRN, CTB-75G16.1, CNGB3, NOC2L, USP24P1, UGT1A8, ZNF101P2, CUL4B, NF1P2,
TLE3, FEM1C, ZNF84, RPL18AP3, RACK1, MMP13, PADI1, NF1P6, RCC1, RP11-345K9.3, MET, CPSF6, WDR36, PITPNC1, FAT1, PKDREJ, RP11-551G24.2, ANKRD50, GABRR1, MAP1B, PMAIP1, TMEM132A, POC1B-GALNT4, IL1A
